Gene list: hsa-miR-505-5p
Species: Homo sapiens
Database: Harmonizome dataset MiRTarBase microRNA Targets
Link: http://mirtarbase.mbc.nctu.edu.tw/php/detail.php?mirtid=MIRT037933
Set type: microRNA
Association: target gene-microRNA associations from low-throughput or high-throughput microRNA targeting studies
Measurement: association by data aggregation

Genes (46):
ATN1 BAZ1B BRD2 C5orf22 CAD CDKN1A CERS1 CHMP7 CSPP1 DDX24 DDX3X EIF4E ENC1 FKBP1A GATAD2B HNRNPC KDM4B KXD1 LASP1 LONP2 LZTR1 MAP7D2 MARS1 MIS18A NDUFB8
NONO NUCKS1 PPP1R8 PPP2R1A PRKCI PRR14L RMDN3 RPL10 RPL11 RPLP2 RUNX2 SACK1G SATB2 SET SIAH1 SRRM2 TP53RK TRIM28 TUBA1B TXNDC5 WIPI2
